adenylate cyclase activity
Bos taurus, Gene Ontology annotations

Catalysis of the reaction: ATP = 3',5'-cyclic AMP + diphosphate.

Identifier: GO:0004016
Synonyms: adenylyl cyclase activity
Parent terms: is a cyclase activity; is a phosphorus-oxygen lyase activity
Child terms with annotated genes: calcium- and calmodulin-responsive adenylate cyclase activity (1)
Aspect: molecular function
Evidence codes: EXP inferred from experiment; IBA biological aspect of ancestor; IDA direct assay; IEA electronic annotation; ISS sequence or structural similarity

Genes annotated directly (5):
- ADCY1 (adenylate cyclase 1): enables, EXP PMID:19029295; EXP PMID:2022671; EXP PMID:2472670; IDA PMID:8119955; 2 more
- ADCY10 (adenylate cyclase 10): enables, IEA
- ADCY2 (adenylate cyclase 2): enables, IEA
- ADCY3 (adenylate cyclase 3): enables, IEA
- ADCY7 (adenylate cyclase 7): enables, IEA; ISS; IBA

Genes annotated directly: enables, IEA; IBA (5):
ADCY4, ADCY5, ADCY6, ADCY8, ADCY9
